Organism: Mus musculus
Source: Mouse Genome Informatics, Mammalian Phenotype annotations of single-gene genotypes

Genes whose perturbation gives this phenotype (8):
- Ldb1 (LIM domain binding 1): Ldb1<tm1Lmgd>/Ldb1<tm1Lmgd> PMID:12490556
- Apc (APC, WNT signaling pathway regulator): Apc<tm3Mmt>/Apc<tm3Mmt> PMID:12645927
- Zic3 (zinc finger protein of the cerebellum 3): Zic3<tm1Bca>/Zic3<tm1Bca> PMID:16397896; Zic3<tm1Bca>/Y PMID:16397896
- Epha2 (Eph receptor A2): Epha2<Gt(ROSABetageo)CN3Yiw>/Epha2<Gt(ROSABetageo)CN3Yiw> PMID:11287184
- Knk: Knk/Knk<+> PMID:19877283
- T (brachyury, T-box transcription factor T): T<c>/T<+> PMID:2658196
- Gdf3 (growth differentiation factor 3): Gdf3<tm1Mms>/Gdf3<tm1Mms> PMID:16368929
- Axin1 (axin 1): Axin1<Fu-ki>/Axin1<Fu-ki> PMID:18113441

Phenotype: split notochord
the appearance of an abnormal division in the axial fibrocellular cord in embryos around which develops the vertebral primordia
Identifier: MP:0004713
Synonyms: bifid notochord; bifurcated notochord
Parent terms: is a abnormal notochord morphology
